miR-281-3p
Drosophila melanogaster, TargetScan Fly 7.2

Method: predicted from conserved seed matches in 3' UTRs; 8mer sites are usually the strongest, then 7mer-m8 and 7mer-A1

Predicted targets whose best site is 7mer-a1 (50):
5-HT7 Act5C Appl CG10492 CG10916 CG11672 CG14506 CG15695 CG17075 CG17855 CG18480 CG33981 CG3611 CG3732 CG42340 CG42841 CG43693 CG4408 CG44325 CG4911 CG6106 CG7518 cora coro corto
csw Cyp12d1-p Dscam4 e(y)3 EndoA ergic53 Evi5 fab1 fliI Ggamma30A gl GMF hbs hfw MESK2 pasha peb Proc-R Prosbeta4R2 rut scrt Snx1 tok trp tub

Predicted targets whose best site is 7mer-m8 (26):
- bib (big brain)
- CG13743 (uncharacterized protein)
- CG14566 (uncharacterized protein)
- CG14669 (uncharacterized protein)
- CG1764 (uncharacterized protein)
- CG34232 (uncharacterized protein)
- CG42788 (uncharacterized protein)
- CG43066 (uncharacterized protein)
- CG43168 (uncharacterized protein)
- CG46304 (uncharacterized protein)
- CG46318 (uncharacterized protein)
- CG46320 (uncharacterized protein)
- CG5397 (uncharacterized protein)
- Dop1R2 (Dopamine 1-like receptor 2)
- Glg1 (Golgi complex-localized glycoprotein 1)
- Hk (Hyperkinetic)
- loco (locomotion defects)
- NaCP60E (Na channel protein 60E)
- Opa1 (Optic atrophy 1)
- para (paralytic)
- ph-d (polyhomeotic distal)
- Pits (Protein interacting with Ttk69 and Sin3A)
- Ranbp21 (Ranbp21)
- RhoGAP100F (Rho GTPase activating protein at 100F)
- Scamp (scamp)
- tau (tau)

Predicted targets whose best site is 8mer (24):
CG12912, CG2926, CG32447, CG42542, CG46385, CG6614, CG9416, cv-2, dos, fd3F, galla-1, GAPcenA, GlcT, Lamtor2, magu, Pfk, ReepA, Sdb, sm, SmD3, Ubc7, ush, Whamy, zfh1
